Organism: Rattus norvegicus
Source: Rat Genome Database disease ontology annotations
Evidence codes: ISO sequence orthology; ISS sequence or structural similarity

Genes annotated directly (4):
- Gli3 (GLI family zinc finger 3): ISO PMID:18397875
- Kit (KIT proto-oncogene receptor tyrosine kinase): ISO from CTD; ISO from OMIM; ISO from ClinVar PMID:10554798; 3 more
- Rab27a (RAB27A, member RAS oncogene family): ISO from ClinVar PMID:10835631
- Snai2 (snail family transcriptional repressor 2): ISO from ClinVar PMID:12444107; ISO from ClinVar PMID:24033266 | susceptibility, ISO PMID:12444107

Further genes annotated to more specific terms (2):
Mlph, Myo5a

Disease: piebaldism
An integumentary system disease characterized by congenital absence of melanocytes in areas of the skin and hair that has material basis in heterozygous mutation in the KIT gene on chromosome 4q12.
Identifier: DOID:3263
Synonyms: cutaneous albinism; partial albinism; PBT; piebald trait
Parent terms: is a autosomal dominant disease; is a Albinism
Child terms with annotated genes: Griscelli syndrome (3)
